Therapeutic Target Database, clinical trial target

Drugs by highest clinical status
Phase 3: Avastin+/-Tarceva (inhibitor)
Terminated: MX-7065 (inhibitor)
Investigative: 6,7-dibromoquinoline-5,8-dione (inhibitor); ANTHRAQUINONE (inhibitor); 5,6,7,8-tetrahydroanthracene-1,4-dione (inhibitor); ADOCIAQUINONE B (inhibitor); 3-isopropyl-4-phenylnaphthalene-1,2-dione (inhibitor); 4-ethoxynaphthalene-1,2-dione (inhibitor); Methyl Mercury Ion (inhibitor); NSC-95397 (inhibitor); 3-isopropyl-4-(phenylamino)naphthalene-1,2-dione (inhibitor); 3-isopropyl-4-(phenylthio)naphthalene-1,2-dione (inhibitor); 4-(p-toluidino)-3-isopropylnaphthalene-1,2-dione (inhibitor); Cysteinesulfonic Acid (inhibitor); Cysteine Sulfenic Acid (inhibitor); Double Oxidized Cysteine (inhibitor); 2-Sulfhydryl-Ethanol (inhibitor)

Function: Required for G2/M phases of the cell cycle progression and abscission during cytokinesis in a ECT2-dependent manner. Directly dephosphorylates CDK1 and stimulates its kinase activity. The three isoforms seem to have a different level of activity. Tyrosine protein phosphatase which functions as a dosage-dependent inducer of mitotic progression.
EC number: EC 3.1.3.48
Class: Phosphoric monoester hydrolase
Synonyms: Dual specificity phosphatase Cdc25B; Cdc25B phosphatase; CDC25HU2
Gene: CDC25B
Target: M-phase inducer phosphatase 2 (MPIP2)
